Gene list: GOCC_CUL4B_RING_E3_UBIQUITIN_LIGASE_COMPLEX
Species: Homo sapiens
Database: MSigDB 2026.2.Hs, GO cellular component
Description: Cul4B-RING E3 ubiquitin ligase complex
Exact source: GO:0031465

Members (23):
AMBRA1 CRBN CUL4B DCAF1 DCAF10 DCAF11 DCAF12 DCAF13 DCAF15 DCAF16 DCAF17 DCAF4 DCAF5 DCAF7 DCAF8 DDA1 DDB1 DDB2 DTL ERCC8 RBX1 WDR77 WDTC1
